renal phosphate ion absorption
Canis lupus familiaris, Gene Ontology annotations

A renal system process in which phosphate ions are taken up from the collecting ducts and proximal and distal loops of the nephron. In non-mammalian species, absorption may occur in related structures.

Identifier: GO:0097291
Synonyms: renal phosphate absorption
Parent terms: is a renal absorption
Aspect: biological process
Evidence codes: IEA electronic annotation

Genes annotated directly (1):
- NHERF1 (NHERF family PDZ scaffold protein 1): involved in, IEA
